GO term: phosphatidylserine decarboxylase activity
Species: Candida tropicalis MYA-3404
Database: Gene Ontology annotations
Description: Catalysis of the reaction: H+ + phosphatidyl-L-serine = CO2 + phosphatidylethanolamine.
Identifier: GO:0004609
Parent terms: is a carboxy-lyase activity
Aspect: molecular function
Evidence codes: IEA electronic annotation

Genes annotated directly (2):
- PSD1 (phosphatidylserine decarboxylase 1): enables, IEA
- PSD2 (phosphatidylserine decarboxylase 2): enables, IEA
